Gene list: Spleen (part 5 of 5)
Species: Homo sapiens
Database: Enrichr library Jensen TISSUES
Set type: genes or proteins expressed in a tissue or cell type
Resource: http://tissues.jensenlab.org/

Genes, continued:
SPI1, SPIC, SPICE1, SPIDR, SPIN1, SPIN2A, SPIN2B, SPIN3, SPIN4, SPINDOC, SPINK1, SPINK5, SPINK6, SPINK9, SPINT1, SPINT2, SPINT3, SPIRE1, SPMAP1, SPMIP3, SPMIP4, SPMIP5, SPMIP7, SPMIP9, SPN,
SPNS1, SPNS2, SPNS3, SPOCD1, SPOCK1, SPOCK2, SPON2, SPOP, SPOPL, SPOUT1, SPP1, SPPL2A, SPPL3, SPR, SPRED1, SPRED2, SPRING1, SPRTN, SPRY1, SPRY2, SPRY3, SPRY4, SPRYD3, SPRYD4, SPRYD7,
SPSB1, SPSB3, SPSB4, SPTA1, SPTAN1, SPTB, SPTBN1, SPTBN2, SPTLC1, SPTLC2, SPTLC3, SPTSSA, SPTY2D1, SPX, SQLE, SQOR, SQSTM1, SRA1, SRARP, SRBD1, SRC, SRCAP, SRCIN1, SRD5A1, SRD5A3,
SREBF1, SREBF2, SREK1, SREK1IP1, SRF, SRFBP1, SRGAP1, SRGAP2, SRGAP3, SRGN, SRI, SRL, SRM, SRMS, SRP14, SRP19, SRP54, SRP68, SRP72, SRP9, SRPK1, SRPK2, SRPRA, SRPRB, SRPX,
SRPX2, SRR, SRRD, SRRM1, SRRM2, SRRM3, SRRM4, SRRM5, SRRT, SRSF1, SRSF10, SRSF11, SRSF12, SRSF2, SRSF3, SRSF4, SRSF5, SRSF6, SRSF7, SRSF9, SRXN1, SRY, SS18, SS18L1, SS18L2,
SSB, SSBP1, SSBP2, SSBP3, SSBP4, SSC5D, SSH1, SSH2, SSH3, SSMEM1, SSNA1, SSPN, SSR1, SSR2, SSR3, SSR4, SSRP1, SST, SSTR2, SSU72, SSUH2, SSX2IP, ST13, ST14, ST20,
ST3GAL1, ST3GAL2, ST3GAL3, ST3GAL4, ST3GAL5, ST3GAL6, ST6GAL1, ST6GALNAC1, ST6GALNAC2, ST6GALNAC3, ST6GALNAC4, ST6GALNAC6, ST7, ST7-OT4, ST7L, ST8SIA1, ST8SIA4, ST8SIA6, STAB1, STAB2, STAC, STAC2, STAC3, STAG1, STAG2,
STAG3, STAM, STAM2, STAMBP, STAMBPL1, STAP1, STAP2, STAR, STARD10, STARD13, STARD3, STARD3NL, STARD4, STARD5, STARD6, STARD7, STARD8, STARD9, STAT1, STAT2, STAT3, STAT4, STAT5A, STAT5B, STAT6,
STAU1, STAU2, STBD1, STC2, STEAP1, STEAP1B, STEAP2, STEAP3, STEAP4, STEEP1, STIL, STIM1, STIM2, STIMATE-MUSTN1, STING1, STIP1, STK10, STK11, STK11IP, STK16, STK17A, STK17B, STK25, STK26, STK3,
STK32A, STK32B, STK32C, STK33, STK35, STK36, STK38, STK38L, STK39, STK4, STK40, STKLD1, STMN1, STMN2, STMN3, STMN4, STN1, STOM, STOML1, STOML2, STOML3, STON1, STON2, STOX2, STPG1,
STPG4, STRA13, STRA8, STRADB, STRAP, STRBP, STRC, STRIP1, STRN, STRN3, STRN4, STS, STT3A, STT3B, STUB1, STX10, STX11, STX12, STX16, STX17, STX18, STX19, STX1A, STX1B, STX2,
STX3, STX4, STX5, STX6, STX7, STX8, STXBP1, STXBP2, STXBP3, STXBP4, STXBP5, STXBP6, STYX, STYXL1, SUB1, SUCLA2, SUCLG1, SUCLG2, SUCNR1, SUCO, SUDS3, SUFU, SUGCT, SUGP1, SUGP2,
SUGT1, SULF1, SULF2, SULT1A1, SULT1A2, SULT1A4, SULT1B1, SULT1C3, SULT1E1, SULT2B1, SULT4A1, SUMF1, SUMF2, SUMO1, SUMO2, SUMO3, SUMO4, SUN1, SUN2, SUOX, SUPT16H, SUPT20H, SUPT3H, SUPT4H1, SUPT5H,
SUPT6H, SUPT7L, SUPV3L1, SURF1, SURF2, SURF4, SURF6, SUSD1, SUSD2, SUSD3, SUSD4, SUSD5, SUSD6, SUV39H1, SUV39H2, SUZ12, SVBP, SVEP1, SVIL, SVIP, SVOP, SVOPL, SWAP70, SWI5, SWSAP1,
SWT1, SYAP1, SYBU, SYCE3, SYCP2, SYCP2L, SYCP3, SYDE1, SYDE2, SYF2, SYK, SYMPK, SYN1, SYN3, SYNC, SYNCRIP, SYNDIG1L, SYNE1, SYNE2, SYNE3, SYNGAP1, SYNGR1, SYNGR2, SYNGR4, SYNJ1,
SYNJ2, SYNJ2BP, SYNM, SYNPO, SYNPO2, SYNRG, SYP, SYPL1, SYPL2, SYS1, SYT1, SYT11, SYT12, SYT15, SYT16, SYT17, SYT2, SYT4, SYT5, SYT6, SYT7, SYT8, SYTL1, SYTL2, SYTL3,
SYTL4, SYVN1, SZRD1, SZT2, TAAR1, TAB1, TAB2, TAB3, TAC1, TAC4, TACC1, TACC2, TACC3, TACO1, TACR2, TADA1, TADA2A, TADA2B, TADA3, TAF1, TAF10, TAF11, TAF12, TAF13, TAF15,
TAF1A, TAF1B, TAF1C, TAF1D, TAF1L, TAF2, TAF3, TAF4, TAF4B, TAF5, TAF5L, TAF6, TAF6L, TAF7, TAF8, TAF9B, TAFA2, TAFA5, TAFAZZIN, TAGAP, TAGLN, TAGLN2, TAL1, TALDO1, TAMALIN,
TAMM41, TANC1, TANC2, TANGO2, TANGO6, TANK, TAOK1, TAOK2, TAOK3, TAP1, TAPBP, TAPBPL, TAPT1, TARBP1, TARBP2, TARDBP, TARS1, TARS2, TARS3, TAS1R1, TAS2R10, TAS2R13, TAS2R14, TAS2R19, TAS2R3,
TAS2R39, TAS2R4, TAS2R40, TAS2R5, TAS2R50, TASL, TASOR, TASOR2, TASP1, TAT, TATDN1, TATDN2, TATDN3, TAX1BP1, TAX1BP3, TBC1D1, TBC1D10A, TBC1D10B, TBC1D10C, TBC1D12, TBC1D13, TBC1D14, TBC1D15, TBC1D16, TBC1D17,
TBC1D19, TBC1D2, TBC1D20, TBC1D21, TBC1D22A, TBC1D22B, TBC1D23, TBC1D24, TBC1D25, TBC1D26, TBC1D2B, TBC1D3, TBC1D30, TBC1D31, TBC1D32, TBC1D3B, TBC1D3C, TBC1D3F, TBC1D3H, TBC1D4, TBC1D5, TBC1D7, TBC1D8, TBC1D8B, TBC1D9,
TBC1D9B, TBCA, TBCB, TBCC, TBCCD1, TBCD, TBCE, TBCEL, TBCK, TBK1, TBKBP1, TBL1X, TBL1XR1, TBL1Y, TBL2, TBL3, TBP, TBPL1, TBX10, TBX18, TBX19, TBX2, TBX21, TBX22, TBX3,
TBX4, TBXA2R, TBXAS1, TC2N, TCAF1, TCAF2, TCAIM, TCEA1, TCEA2, TCEA3, TCEAL1, TCEAL2, TCEAL3, TCEAL4, TCEAL5, TCEAL6, TCEAL7, TCEAL8, TCEAL9, TCEANC, TCEANC2, TCERG1, TCF12, TCF19, TCF20,
TCF21, TCF23, TCF25, TCF3, TCF4, TCF7, TCF7L1, TCF7L2, TCFL5, TCHH, TCHP, TCIM, TCIRG1, TCL1A, TCL1B, TCN1, TCN2, TCOF1, TCP1, TCP11L1, TCP11L2, TCTA, TCTN1, TCTN2, TCTN3,
TDG, TDO2, TDP1, TDP2, TDRD1, TDRD10, TDRD12, TDRD3, TDRD5, TDRD6, TDRD7, TDRD9, TDRKH, TDRP, TEAD1, TEAD2, TEAD3, TEAD4, TEC, TECPR1, TECPR2, TECR, TEDC1, TEDC2, TEF,
TEFM, TEK, TEKT2, TEKTIP1, TELO2, TENM1, TENM2, TENM3, TENT2, TENT4A, TENT4B, TENT5A, TENT5C, TEP1, TEPSIN, TERB2, TERF1, TERF2, TERF2IP, TES, TESC, TESK1, TESK2, TESMIN, TESPA1,
TET1, TET2, TET3, TEX10, TEX14, TEX2, TEX22, TEX261, TEX264, TEX29, TEX30, TEX35, TEX47, TEX9, TF, TFAM, TFAP2B, TFAP2C, TFAP2D, TFAP4, TFB1M, TFB2M, TFCP2, TFDP1, TFDP2,
TFDP3, TFE3, TFEB, TFEC, TFF3, TFG, TFIP11, TFPI, TFPI2, TFPT, TFR2, TFRC, TGDS, TGFA, TGFB1, TGFB1I1, TGFB2, TGFB3, TGFBI, TGFBR1, TGFBR2, TGFBR3, TGFBRAP1, TGIF1, TGIF2,
TGIF2LY, TGM2, TGM5, TGM6, TGOLN2, TGS1, THADA, THAP1, THAP10, THAP11, THAP12, THAP2, THAP3, THAP4, THAP5, THAP6, THAP7, THAP8, THAP9, THBD, THBS1, THBS2, THBS3, THBS4, THEM4,
THEM6, THEMIS, THEMIS2, THG1L, THNSL1, THNSL2, THOC1, THOC2, THOC3, THOC5, THOC6, THOC7, THOP1, THRA, THRAP3, THRB, THRSP, THSD1, THSD4, THSD7A, THSD7B, THTPA, THUMPD1, THUMPD2, THUMPD3,
THY1, THYN1, TIA1, TIAL1, TIAM1, TIAM2, TICAM1, TICAM2, TIE1, TIFA, TIGAR, TIGD1, TIGD2, TIGD3, TIGD5, TIGD6, TIGD7, TIGIT, TIMCC, TIMD4, TIMELESS, TIMM10, TIMM10B, TIMM13, TIMM17A,
TIMM17B, TIMM21, TIMM22, TIMM23B, TIMM29, TIMM44, TIMM50, TIMM8A, TIMM8B, TIMM9, TIMMDC1, TIMP1, TIMP2, TIMP3, TIMP4, TINAGL1, TINF2, TIPARP, TIPE1, TIPE2, TIPE3, TIPIN, TIPRL, TIRAP, TJAP1,
TJP1, TJP2, TK1, TK2, TKFC, TKT, TKTL2, TLCD1, TLCD2, TLCD3A, TLCD3B, TLCD5, TLDC2, TLE1, TLE2, TLE3, TLE4, TLE5, TLE6, TLK1, TLK2, TLN1, TLN2, TLNRD1, TLR1,
TLR10, TLR2, TLR3, TLR4, TLR5, TLR6, TLR7, TLR8, TLR9, TLX1, TLX3, TM2D1, TM2D2, TM2D3, TM4SF1, TM4SF18, TM6SF1, TM7SF2, TM7SF3, TM9SF1, TM9SF2, TM9SF3, TM9SF4, TMA16, TMA7,
TMBIM1, TMBIM4, TMBIM6, TMC2, TMC5, TMC6, TMC7, TMC8, TMCC1, TMCC2, TMCC3, TMCO1, TMCO4, TMCO6, TMED1, TMED10, TMED2, TMED3, TMED4, TMED5, TMED6, TMED8, TMED9, TMEM100, TMEM101,
TMEM102, TMEM106A, TMEM106B, TMEM106C, TMEM107, TMEM108, TMEM109, TMEM11, TMEM115, TMEM116, TMEM117, TMEM119, TMEM120B, TMEM121, TMEM123, TMEM126A, TMEM126B, TMEM127, TMEM128, TMEM129, TMEM131, TMEM131L, TMEM132A, TMEM132C, TMEM132E-DT,
TMEM134, TMEM135, TMEM138, TMEM139, TMEM140, TMEM141, TMEM143, TMEM144, TMEM145, TMEM147, TMEM14A, TMEM14B, TMEM14C, TMEM14EP, TMEM150A, TMEM150B, TMEM150C, TMEM154, TMEM156, TMEM160, TMEM161A, TMEM161B, TMEM163, TMEM164, TMEM165,
TMEM167A, TMEM167B, TMEM168, TMEM169, TMEM17, TMEM170A, TMEM170B, TMEM171, TMEM175, TMEM176A, TMEM176B, TMEM177, TMEM178A, TMEM179B, TMEM18, TMEM181, TMEM182, TMEM183A, TMEM184B, TMEM184C, TMEM185A, TMEM186, TMEM187, TMEM192, TMEM196,
TMEM200A, TMEM200C, TMEM201, TMEM203, TMEM204, TMEM205, TMEM207, TMEM208, TMEM209, TMEM212, TMEM214, TMEM215, TMEM216, TMEM218, TMEM219, TMEM220, TMEM222, TMEM223, TMEM225, TMEM229A, TMEM229B, TMEM230, TMEM231, TMEM232, TMEM233,
TMEM234, TMEM236, TMEM237, TMEM242, TMEM243, TMEM245, TMEM248, TMEM25, TMEM252, TMEM254, TMEM255A, TMEM255B, TMEM256, TMEM258, TMEM259, TMEM26, TMEM260, TMEM263, TMEM266, TMEM267, TMEM268, TMEM273, TMEM33, TMEM35B, TMEM37,
TMEM38A, TMEM38B, TMEM39A, TMEM39B, TMEM41A, TMEM41B, TMEM42, TMEM43, TMEM44, TMEM45A, TMEM45B, TMEM47, TMEM50A, TMEM50B, TMEM51, TMEM51-AS2, TMEM52, TMEM53, TMEM54, TMEM59, TMEM60, TMEM62, TMEM63A, TMEM63B, TMEM63C,
TMEM64, TMEM65, TMEM67, TMEM68, TMEM69, TMEM70, TMEM71, TMEM74, TMEM79, TMEM80, TMEM81, TMEM86A, TMEM86B, TMEM87A, TMEM87B, TMEM88, TMEM8B, TMEM9, TMEM91, TMEM94, TMEM97, TMEM98, TMEM9B, TMF1, TMIE,
TMIGD1, TMIGD2, TMLHE, TMOD1, TMOD2, TMOD3, TMOD4, TMPO, TMPPE, TMPRSS11B, TMPRSS11D, TMPRSS11F, TMPRSS12, TMPRSS3, TMPRSS4, TMPRSS5, TMSB10, TMSB4X, TMT1A, TMT1B, TMTC1, TMTC2, TMTC3, TMTC4, TMUB1,
TMUB2, TMX1, TMX2, TMX3, TMX4, TNC, TNF, TNFAIP1, TNFAIP2, TNFAIP3, TNFAIP6, TNFAIP8, TNFRSF10A, TNFRSF10B, TNFRSF10C, TNFRSF10D, TNFRSF11B, TNFRSF12A, TNFRSF13B, TNFRSF13C, TNFRSF14, TNFRSF17, TNFRSF18, TNFRSF19, TNFRSF1A,
TNFRSF1B, TNFRSF21, TNFRSF25, TNFRSF4, TNFRSF6B, TNFRSF8, TNFRSF9, TNFSF10, TNFSF11, TNFSF12, TNFSF13B, TNFSF14, TNFSF15, TNFSF18, TNFSF4, TNFSF8, TNFSF9, TNIK, TNIP1, TNIP2, TNIP3, TNK1, TNK2, TNKS, TNKS2,
TNMD, TNN, TNNC2, TNNI1, TNNI2, TNNI3K, TNNT2, TNNT3, TNPO1, TNPO2, TNPO3, TNR, TNRC18, TNRC6A, TNRC6B, TNRC6C, TNS1, TNS2, TNS3, TOB1, TOB2, TOE1, TOGARAM1, TOGARAM2, TOLLIP,
TOM1, TOM1L1, TOM1L2, TOMM20, TOMM22, TOMM34, TOMM40, TOMM40L, TOMM5, TOMM6, TOMM7, TOMM70, TONSL, TOP1, TOP1MT, TOP2A, TOP2B, TOP3A, TOP6BL, TOPAZ1, TOPBP1, TOPORS, TOR1A, TOR1AIP1, TOR1AIP2,
TOR1B, TOR2A, TOR3A, TOR4A, TOX, TOX2, TOX4, TP53, TP53AIP1, TP53BP1, TP53BP2, TP53I11, TP53I13, TP53I3, TP53INP1, TP53INP2, TP53RK, TP73, TPBG, TPCN1, TPCN2, TPD52, TPD52L1, TPD52L2, TPGS1,
TPGS2, TPH1, TPH2, TPI1, TPK1, TPM1, TPM2, TPM3, TPM4, TPMT, TPO, TPP1, TPP2, TPPP, TPPP2, TPPP3, TPR, TPRA1, TPRG1, TPRG1L, TPRKB, TPRN, TPRX1, TPSAB1, TPSD1,
TPST1, TPST2, TPT1, TPX2, TRA2A, TRA2B, TRABD, TRABD2A, TRADD, TRAF1, TRAF2, TRAF3, TRAF3IP2, TRAF3IP3, TRAF4, TRAF5, TRAF6, TRAF7, TRAFD1, TRAIP, TRAK1, TRAK2, TRAM1, TRAM2, TRANK1,
TRAP1, TRAPPC1, TRAPPC10, TRAPPC11, TRAPPC12, TRAPPC13, TRAPPC14, TRAPPC2, TRAPPC2L, TRAPPC3, TRAPPC3L, TRAPPC4, TRAPPC5, TRAPPC6A, TRAPPC6B, TRAPPC8, TRAPPC9, TRAT1, TRDMT1, TREM1, TREM2, TREML1, TREML2, TREML4, TRERF1,
TREX1, TRH, TRHDE, TRIAP1, TRIB1, TRIB2, TRIB3, TRIM11, TRIM13, TRIM14, TRIM16L, TRIM17, TRIM2, TRIM21, TRIM22, TRIM23, TRIM24, TRIM25, TRIM26, TRIM27, TRIM28, TRIM3, TRIM32, TRIM33, TRIM35,
TRIM37, TRIM38, TRIM4, TRIM41, TRIM42, TRIM44, TRIM45, TRIM47, TRIM5, TRIM50, TRIM52, TRIM55, TRIM56, TRIM58, TRIM59, TRIM6, TRIM61, TRIM62, TRIM64C, TRIM65, TRIM66, TRIM67, TRIM68, TRIM69, TRIM7,
TRIM73, TRIM8, TRIML2, TRIO, TRIOBP, TRIP10, TRIP11, TRIP12, TRIP13, TRIP4, TRIP6, TRIQK, TRIR, TRIT1, TRMO, TRMT1, TRMT10A, TRMT10B, TRMT10C, TRMT11, TRMT112, TRMT13, TRMT1L, TRMT2A, TRMT2B,
TRMT44, TRMT5, TRMT6, TRMT61A, TRMT61B, TRMT9B, TRMU, TRNAU1AP, TRNT1, TRO, TROAP, TRPC1, TRPC4AP, TRPC6, TRPC7, TRPM1, TRPM2, TRPM4, TRPM5, TRPM6, TRPM7, TRPS1, TRPT1, TRPV2, TRPV4,
TRRAP, TRUB1, TRUB2, TSACC, TSBP1, TSC1, TSC2, TSC22D1, TSC22D2, TSC22D3, TSC22D4, TSEN15, TSEN2, TSEN34, TSEN54, TSFM, TSG101, TSGA10, TSGA13, TSHR, TSHZ1, TSHZ2, TSHZ3, TSKU, TSLIG1,
TSLIG2, TSLIG3A, TSLIG3B, TSLIG3C, TSN, TSNARE1, TSNAX, TSNAXIP1, TSPAN11, TSPAN12, TSPAN13, TSPAN14, TSPAN15, TSPAN17, TSPAN18, TSPAN2, TSPAN3, TSPAN31, TSPAN32, TSPAN33, TSPAN4, TSPAN5, TSPAN6, TSPAN7, TSPAN9,
TSPEAR-AS1, TSPO, TSPOAP1, TSPYL1, TSPYL2, TSPYL4, TSPYL5, TSPYL6, TSR1, TSR2, TSR3, TSSC4, TSSK3, TSSK4, TST, TSTD1, TSTD2, TTBK2, TTC1, TTC12, TTC13, TTC14, TTC17, TTC19, TTC21A,
TTC21B, TTC22, TTC23, TTC24, TTC27, TTC28, TTC3, TTC31, TTC32, TTC33, TTC38, TTC39B, TTC39C, TTC4, TTC5, TTC7A, TTC7B, TTC8, TTC9, TTC9C, TTF1, TTF2, TTI1, TTI2, TTK,
TTL, TTLL1, TTLL11, TTLL12, TTLL13, TTLL2, TTLL3, TTLL4, TTLL5, TTLL6, TTLL7, TTLL8, TTLL9, TTN, TTPAL, TTR, TTYH1, TTYH2, TTYH3, TUB, TUBA1A, TUBA1B, TUBA1C, TUBA3C, TUBA3E,
TUBA4A, TUBA8, TUBAL3, TUBB1, TUBB2A, TUBB2B, TUBB3, TUBB4A, TUBB4B, TUBB6, TUBB8, TUBD1, TUBE1, TUBG1, TUBG2, TUBGCP2, TUBGCP3, TUBGCP4, TUBGCP5, TUBGCP6, TUFM, TUFT1, TULP3, TULP4, TUSC1,
TUSC2, TUSC3, TUT1, TUT4, TUT7, TVP23A, TVP23C, TWF1, TWF2, TWNK, TWSG1, TXK, TXLNA, TXLNB, TXLNG, TXN, TXN2, TXNDC11, TXNDC12, TXNDC15, TXNDC16, TXNDC17, TXNDC2, TXNDC5, TXNDC8,
TXNDC9, TXNIP, TXNL1, TXNL4A, TXNL4B, TXNRD1, TXNRD2, TXNRD3, TYK2, TYMP, TYMS, TYRO3, TYROBP, TYRP1, TYSND1, TYW1, TYW2, TYW3, TYW5, U2AF1, U2AF1L4, U2AF2, U2SURP, UACA, UAP1,
UAP1L1, UBA1, UBA2, UBA3, UBA5, UBA52, UBA6, UBA7, UBAC1, UBAC2, UBALD1, UBALD2, UBAP1, UBAP2, UBAP2L, UBASH3A, UBASH3B, UBB, UBC, UBD, UBE2A, UBE2B, UBE2C, UBE2D1, UBE2D2,
UBE2D3, UBE2D4, UBE2E1, UBE2E2, UBE2E3, UBE2F, UBE2G1, UBE2H, UBE2I, UBE2J1, UBE2J2, UBE2K, UBE2L3, UBE2L6, UBE2M, UBE2N, UBE2NL, UBE2O, UBE2Q1, UBE2Q2, UBE2R2, UBE2S, UBE2T, UBE2U, UBE2V2,
UBE2W, UBE2Z, UBE3A, UBE3B, UBE3C, UBE3D, UBE4A, UBE4B, UBFD1, UBIAD1, UBL3, UBL4A, UBL4B, UBL5, UBL7, UBLCP1, UBN1, UBN2, UBOX5, UBP1, UBQLN1, UBQLN2, UBQLN4, UBR1, UBR2,
UBR3, UBR4, UBR5, UBR7, UBTD1, UBTD2, UBTF, UBXN1, UBXN10, UBXN11, UBXN2A, UBXN2B, UBXN4, UBXN6, UBXN7, UCHL1, UCHL3, UCHL5, UCK1, UCK2, UCKL1, UCN, UCN3, UCP2, UCP3,
UEVLD, UFC1, UFD1, UFL1, UFM1, UFSP1, UFSP2, UGCG, UGDH, UGGT1, UGGT2, UGP2, UGT2B4, UGT2B7, UGT3A2, UGT8, UHMK1, UHRF2, UIMC1, ULBP1, ULBP3, ULK1, ULK2, ULK3, ULK4,
UMODL1-AS1, UMPS, UNC119, UNC119B, UNC13A, UNC13B, UNC13C, UNC13D, UNC45A, UNC45B, UNC50, UNC5B, UNC5C, UNC5D, UNC93A, UNC93B1, UNG, UNK, UPF1, UPF2, UPF3A, UPF3B, UPK1B, UPK3B, UPP1,
UPRT, UQCC1, UQCC2, UQCC3, UQCC4, UQCC5, UQCC6, UQCR10, UQCR11, UQCRB, UQCRC1, UQCRC2, UQCRFS1, UQCRH, UQCRQ, URB1, URB2, URGCP, URI1, URM1, UROD, UROS, USB1, USE1, USF1,
USF2, USF3, USH1C, USH1G, USHBP1, USO1, USP1, USP10, USP11, USP12, USP13, USP14, USP15, USP16, USP17L10, USP17L13, USP17L15, USP17L18, USP17L2, USP17L20, USP17L21, USP18, USP19, USP2, USP20,
USP21, USP22, USP24, USP25, USP28, USP29, USP3, USP30, USP31, USP32, USP33, USP34, USP35, USP36, USP37, USP38, USP39, USP4, USP40, USP42, USP43, USP44, USP45, USP46, USP47,
USP48, USP49, USP5, USP50, USP53, USP54, USP6NL, USP7, USP8, USP9X, USP9Y, USPL1, UST, UTP11, UTP14A, UTP14C, UTP15, UTP18, UTP20, UTP23, UTP25, UTP3, UTP4, UTP6, UTRN,
UTS2, UTS2B, UTY, UVRAG, UVSSA, UXS1, UXT, VAC14, VAMP1, VAMP2, VAMP3, VAMP4, VAMP5, VAMP7, VAMP8, VANGL1, VANGL2, VAPA, VAPB, VARS1, VARS2, VASH1, VASH2, VASN, VASP,
VAT1, VAT1L, VAV1, VAV2, VAV3, VBP1, VCAM1, VCAN, VCF1, VCF2, VCL, VCP, VCPIP1, VCPKMT, VDAC1, VDAC2, VDAC3, VDR, VEGFA, VEGFB, VEGFC, VEGFD, VENTX, VEPH1, VEZF1,
VEZT, VGLL3, VGLL4, VHL, VILL, VIM, VIP, VIPAS39, VIPR1, VIRMA, VIT, VKORC1, VKORC1L1, VLDLR, VMA12, VMA21, VMA22, VMAC, VMO1, VMP1, VN1R1, VN1R2, VNN1, VNN2, VNN3P,
VOPP1, VPREB3, VPS13A, VPS13B, VPS13C, VPS13D, VPS16, VPS18, VPS25, VPS26A, VPS26B, VPS26C, VPS28, VPS29, VPS33A, VPS33B, VPS35, VPS35L, VPS36, VPS37A, VPS37B, VPS37C, VPS39, VPS41, VPS45,
VPS4A, VPS4B, VPS50, VPS51, VPS52, VPS53, VPS54, VPS72, VPS8, VPS9D1, VRK1, VRK2, VRK3, VRTN, VSIG10, VSIG4, VSIG8, VSIR, VSTM1, VSTM2A, VSTM2L, VSTM4, VTA1, VTCN1, VTI1A,
VTI1B, VWA1, VWA2, VWA3A, VWA5A, VWA5B1, VWA5B2, VWA8, VWC2L, VWCE, VWF, VXN, WAC, WAPL, WARS1, WARS2, WAS, WASF1, WASF2, WASF3, WASH4P, WASHC2A, WASHC3, WASHC4, WASHC5,
WASL, WBP1, WBP11, WBP1L, WBP2, WBP4, WDCP, WDFY1, WDFY2, WDFY3, WDFY4, WDHD1, WDPCP, WDR1, WDR11, WDR12, WDR13, WDR17, WDR18, WDR19, WDR20, WDR24, WDR25, WDR26, WDR27,
WDR3, WDR31, WDR33, WDR35, WDR36, WDR37, WDR4, WDR41, WDR43, WDR44, WDR45, WDR45B, WDR46, WDR47, WDR48, WDR49, WDR5, WDR53, WDR54, WDR55, WDR59, WDR5B, WDR6, WDR62, WDR64,
WDR7, WDR70, WDR73, WDR74, WDR75, WDR76, WDR77, WDR81, WDR82, WDR83, WDR83OS, WDR86, WDR87, WDR88, WDR89, WDR90, WDR91, WDSUB1, WDTC1, WEE1, WEE2, WFDC1, WFIKKN1, WFIKKN2, WFS1,
WHAMM, WHR1, WHRN, WIF1, WIPF1, WIPF2, WIPI1, WIPI2, WIZ, WLS, WNK1, WNK2, WNK4, WNT10A, WNT11, WNT16, WNT2, WNT4, WNT5A, WNT5B, WNT7B, WNT9A, WRAP53, WRAP73, WRN,
WRNIP1, WSB1, WSB2, WSCD1, WSCD2, WT1, WTAP, WTIP, WWC2, WWC3, WWOX, WWP1, WWP2, WWTR1, XAB2, XAF1, XAGE2, XAGE3, XAGE5, XBP1, XCL1, XCL2, XCR1, XIAP, XIRP1,
XK, XKR3, XKR4, XKR6, XKR8, XKRX, XPA, XPC, XPNPEP1, XPNPEP3, XPO1, XPO4, XPO5, XPO6, XPO7, XPOT, XPR1, XRCC1, XRCC2, XRCC3, XRCC4, XRCC5, XRCC6, XRN1, XRN2,
XRRA1, XTBD1, XXYLT1, XYLB, XYLT1, XYLT2, YA011, YAE1, YAF2, YAP1, YARS1, YARS2, YBEY, YBX1, YBX3, YDJC, YEATS2, YEATS4, YES1, YG018, YI025, YI029, YIF1A, YIF1B, YIPF1,
YIPF2, YIPF3, YIPF4, YIPF5, YIPF6, YIPF7, YJU2, YJU2B, YK019, YKT6, YLPM1, YME1L1, YOD1, YP010, YP021, YPEL1, YPEL2, YPEL3, YPEL4, YPEL5, YRDC, YTHDC1, YTHDC2, YTHDF1, YTHDF2,
YWHAB, YWHAE, YWHAG, YWHAH, YWHAQ, YWHAZ, YY1, YY1AP1, YY2, ZAP70, ZBED1, ZBED10P, ZBED11, ZBED3, ZBED4, ZBED5, ZBED8, ZBED8L, ZBP1, ZBTB1, ZBTB10, ZBTB11, ZBTB14, ZBTB16, ZBTB17,
ZBTB18, ZBTB2, ZBTB20, ZBTB21, ZBTB22, ZBTB24, ZBTB25, ZBTB26, ZBTB3, ZBTB32, ZBTB33, ZBTB34, ZBTB35, ZBTB37, ZBTB38, ZBTB39, ZBTB4, ZBTB40, ZBTB41, ZBTB42, ZBTB43, ZBTB44, ZBTB45, ZBTB46, ZBTB47,
ZBTB48, ZBTB49, ZBTB5, ZBTB6, ZBTB7A, ZBTB7B, ZBTB7C, ZBTB8A, ZBTB9, ZC2HC1A, ZC2HC1B, ZC2HC1C, ZC3H10, ZC3H11A, ZC3H12A, ZC3H12B, ZC3H12C, ZC3H12D, ZC3H13, ZC3H14, ZC3H15, ZC3H18, ZC3H3, ZC3H4, ZC3H6,
ZC3H7A, ZC3H7B, ZC3H8, ZC3HAV1, ZC3HAV1L, ZC3HC1, ZC4H2, ZCCHC10, ZCCHC13, ZCCHC14, ZCCHC17, ZCCHC2, ZCCHC24, ZCCHC3, ZCCHC4, ZCCHC7, ZCCHC8, ZCCHC9, ZCRB1, ZCWPW1, ZCWPW2, ZDBF2, ZDHHC1, ZDHHC11, ZDHHC11B,
ZDHHC12, ZDHHC13, ZDHHC14, ZDHHC15, ZDHHC16, ZDHHC17, ZDHHC18, ZDHHC2, ZDHHC20, ZDHHC21, ZDHHC23, ZDHHC24, ZDHHC3, ZDHHC4, ZDHHC5, ZDHHC6, ZDHHC7, ZDHHC8, ZDHHC9, ZEB1, ZEB2, ZER1, ZFAND1, ZFAND2A, ZFAND2B,
ZFAND3, ZFAND4, ZFAND5, ZFAND6, ZFAT, ZFC3H1, ZFHX3, ZFHX4, ZFP1, ZFP14, ZFP2, ZFP28, ZFP3, ZFP30, ZFP36, ZFP36L1, ZFP36L2, ZFP37, ZFP41, ZFP42, ZFP62, ZFP64, ZFP69, ZFP69B, ZFP82,
ZFP90, ZFP91, ZFPL1, ZFPM1, ZFPM2, ZFR, ZFR2, ZFTRAF1, ZFX, ZFY, ZFYVE1, ZFYVE16, ZFYVE19, ZFYVE21, ZFYVE26, ZFYVE27, ZFYVE28, ZFYVE9, ZG16B, ZGLP1, ZGPAT, ZHX1, ZHX2, ZHX3, ZIK1,
ZKSCAN1, ZKSCAN2, ZKSCAN3, ZKSCAN4, ZKSCAN5, ZKSCAN7, ZKSCAN8, ZMAT1, ZMAT2, ZMAT3, ZMAT5, ZMIZ1, ZMIZ2, ZMPSTE24, ZMYM1, ZMYM2, ZMYM3, ZMYM4, ZMYM5, ZMYM6, ZMYND10, ZMYND11, ZMYND12, ZMYND15, ZMYND19,
ZMYND8, ZNF100, ZNF101, ZNF106, ZNF107, ZNF112, ZNF114, ZNF117, ZNF12, ZNF121, ZNF124, ZNF132, ZNF133, ZNF134, ZNF135, ZNF136, ZNF138, ZNF14, ZNF140, ZNF141, ZNF142, ZNF143, ZNF146, ZNF148, ZNF154,
ZNF155, ZNF157, ZNF16, ZNF160, ZNF165, ZNF169, ZNF17, ZNF174, ZNF175, ZNF177, ZNF18, ZNF180, ZNF181, ZNF182, ZNF184, ZNF185, ZNF189, ZNF19, ZNF195, ZNF197, ZNF2, ZNF20, ZNF200, ZNF202, ZNF205,
ZNF207, ZNF208, ZNF211, ZNF212, ZNF213, ZNF214, ZNF215, ZNF217, ZNF219, ZNF22, ZNF22-AS1, ZNF221, ZNF222, ZNF223, ZNF224, ZNF226, ZNF227, ZNF229, ZNF23, ZNF230, ZNF232, ZNF233, ZNF235, ZNF236, ZNF239,
ZNF24, ZNF248, ZNF25, ZNF250, ZNF251, ZNF254, ZNF256, ZNF257, ZNF26, ZNF263, ZNF264, ZNF266, ZNF267, ZNF268, ZNF273, ZNF274, ZNF275, ZNF276, ZNF277, ZNF28, ZNF280A, ZNF280B, ZNF280C, ZNF280D, ZNF281,
ZNF282, ZNF284, ZNF285, ZNF286A, ZNF287, ZNF292, ZNF296, ZNF3, ZNF30, ZNF300, ZNF302, ZNF304, ZNF317, ZNF318, ZNF319, ZNF32, ZNF320, ZNF321P, ZNF322, ZNF324, ZNF326, ZNF329, ZNF331, ZNF333, ZNF334,
ZNF335, ZNF337, ZNF33A, ZNF33B, ZNF34, ZNF341, ZNF343, ZNF345, ZNF346, ZNF347, ZNF35, ZNF354A, ZNF354B, ZNF354C, ZNF358, ZNF362, ZNF365, ZNF366, ZNF367, ZNF37A, ZNF382, ZNF383, ZNF384, ZNF385A, ZNF385D,
ZNF391, ZNF394, ZNF395, ZNF396, ZNF397, ZNF398, ZNF404, ZNF407, ZNF408, ZNF41, ZNF410, ZNF414, ZNF415, ZNF416, ZNF417, ZNF418, ZNF419, ZNF420, ZNF423, ZNF426, ZNF428, ZNF429, ZNF43, ZNF430, ZNF431,
ZNF433, ZNF436, ZNF438, ZNF439, ZNF44, ZNF440, ZNF441, ZNF442, ZNF443, ZNF444, ZNF445, ZNF446, ZNF449, ZNF45, ZNF451, ZNF454, ZNF460, ZNF461, ZNF462, ZNF467, ZNF468, ZNF470, ZNF471, ZNF473, ZNF474,
ZNF48, ZNF480, ZNF483, ZNF484, ZNF485, ZNF487, ZNF490, ZNF491, ZNF493, ZNF496, ZNF497, ZNF500, ZNF501, ZNF502, ZNF503, ZNF506, ZNF507, ZNF510, ZNF511, ZNF512, ZNF512B, ZNF513, ZNF514, ZNF516, ZNF517,
ZNF518B, ZNF519, ZNF521, ZNF524, ZNF525, ZNF526, ZNF527, ZNF528, ZNF529, ZNF530, ZNF532, ZNF540, ZNF541, ZNF543, ZNF544, ZNF546, ZNF547, ZNF548, ZNF549, ZNF550, ZNF551, ZNF552, ZNF554, ZNF555, ZNF557,
ZNF558, ZNF559, ZNF561, ZNF562, ZNF563, ZNF565, ZNF566, ZNF567, ZNF568, ZNF569, ZNF57, ZNF570, ZNF571, ZNF572, ZNF573, ZNF574, ZNF575, ZNF576, ZNF577, ZNF579, ZNF580, ZNF581, ZNF582, ZNF583, ZNF584,
ZNF585A, ZNF585B, ZNF586, ZNF587, ZNF589, ZNF592, ZNF593, ZNF594, ZNF595, ZNF596, ZNF597, ZNF598, ZNF599, ZNF600, ZNF605, ZNF606, ZNF607, ZNF608, ZNF609, ZNF610, ZNF611, ZNF613, ZNF614, ZNF615, ZNF616,
ZNF618, ZNF619, ZNF620, ZNF621, ZNF622, ZNF623, ZNF624, ZNF626, ZNF627, ZNF628, ZNF629, ZNF630, ZNF638, ZNF639, ZNF641, ZNF644, ZNF646, ZNF649, ZNF652, ZNF653, ZNF654, ZNF655, ZNF658, ZNF66, ZNF660,
ZNF662, ZNF664, ZNF665, ZNF667, ZNF668, ZNF669, ZNF670, ZNF671, ZNF672, ZNF674, ZNF675, ZNF676, ZNF677, ZNF678, ZNF680, ZNF681, ZNF682, ZNF683, ZNF684, ZNF687, ZNF688, ZNF689, ZNF69, ZNF691, ZNF692,
ZNF695, ZNF696, ZNF697, ZNF699, ZNF7, ZNF70, ZNF700, ZNF701, ZNF703, ZNF704, ZNF706, ZNF707, ZNF708, ZNF709, ZNF709P, ZNF71, ZNF710, ZNF711, ZNF713, ZNF714, ZNF717, ZNF721, ZNF726, ZNF732, ZNF736,
ZNF738, ZNF74, ZNF740, ZNF746, ZNF747, ZNF749, ZNF750, ZNF75A, ZNF75D, ZNF76, ZNF763, ZNF764, ZNF765, ZNF766, ZNF768, ZNF77, ZNF770, ZNF772, ZNF773, ZNF775, ZNF776, ZNF777, ZNF778, ZNF780A, ZNF780B,
ZNF781, ZNF782, ZNF783, ZNF784, ZNF785, ZNF786, ZNF787, ZNF788P, ZNF789, ZNF79, ZNF790, ZNF791, ZNF792, ZNF793, ZNF799, ZNF8, ZNF80, ZNF800, ZNF804A, ZNF804B, ZNF805, ZNF808, ZNF81, ZNF812P, ZNF813,
ZNF814, ZNF816, ZNF821, ZNF823, ZNF827, ZNF83, ZNF830, ZNF831, ZNF835, ZNF836, ZNF837, ZNF839, ZNF84, ZNF841, ZNF844, ZNF845, ZNF846, ZNF85, ZNF852, ZNF860, ZNF862, ZNF875, ZNF879, ZNF880, ZNF90,
ZNF91, ZNF92, ZNF93, ZNFX1, ZNG1A, ZNG1B, ZNG1E, ZNG1F, ZNHIT1, ZNHIT2, ZNHIT3, ZNHIT6, ZNRD2, ZNRF1, ZNRF2, ZNRF3, ZP3, ZP4, ZPR1, ZRANB1, ZRANB2, ZRANB3, ZRSR2, ZRSR2P1, ZSCAN12,
ZSCAN16, ZSCAN18, ZSCAN2, ZSCAN20, ZSCAN21, ZSCAN22, ZSCAN23, ZSCAN25, ZSCAN29, ZSCAN30, ZSCAN31, ZSCAN32, ZSCAN5A, ZSCAN5B, ZSCAN5C, ZSCAN9, ZSWIM1, ZSWIM2, ZSWIM3, ZSWIM4, ZSWIM5, ZSWIM6, ZSWIM7, ZSWIM8, ZSWIM9,
ZUP1, ZW10, ZWILCH, ZWINT, ZXDA, ZXDB, ZXDC, ZYG11B, ZYX, ZZEF1, ZZZ3
